Hair defect with photosensitivity and mental retardation
Homo sapiens, Enrichr library Rare Diseases AutoRIF Gene Lists

Set type: genes associated with a disease
Resource: https://amp.pharm.mssm.edu/geneshot/

Genes (14):
APCS, CD28, CD4, CD6, CD86, ERCC1, ERCC2, ERCC3, FGG, FYN, ICAM1, LCK, PRKDC, XPC
